ZNF189 (zinc finger protein 189)
Homo sapiens, ChEA3 tissue library, prostate

Content: genes co-expressed with the factor in samples of this tissue

Co-expressed genes (300):
PCMTD1 ATP11B AFF4 ZNF510 ZNF782 RLIM GCC2 ZNF528 ZDHHC21 TC2N TAB3 RFX3 ZNF780B RELCH SECISBP2L MKLN1 ZNF181 ZNF559-ZNF177 GUCY1A1 RANBP2 GOLGB1 ZFYVE16 PTAR1 DENND11 RBL2
ZNF606 PPM1A LATS1 CASD1 BRWD1 PIAS2 DNAJB14 DPY19L3 BRAF SCAF8 C9orf72 ATRX HDAC8 ZNF708 TTC3 ZNF84 STEAP2 ZNF737 TXLNGY ZNF451 COBLL1 ZNF776 TM9SF3 SMAD4 ARFGAP3
MPDZ ZNF417 PJA2 ZNF91 BLTP1 DENND4C DMXL1 DOP1A PHF10 KIAA0232 SLC39A6 ZNF721 RABEP1 ZKSCAN1 SENP6 ZNF507 UBN2 ZNF559 ZBTB26 TUT7 ZNF780A AFF1 ZNF227 CHIC1 RABGAP1
TET2 DDX17 ATG2B ZNF226 N4BP2L2 FBXO25 MBTD1 MAP3K2 AKAP11 RP11-1023L17.1 SETX SNX13 SPG11 LNPEP ZNF880 ZNF33B ZNF254 POLI GRK3 ERCC6L2 SAR1B USP9Y ZNF350 RBM39 CAPN7
ZNF613 ZNF652 USP34 FAM111A SCARB2 CCDC186 SYNJ2BP OGT ZBTB44 RBM12B GCNT1 UBXN2B KDM4C WDFY3 TSTD2 PDLIM5 TXNDC16 KMT5B LRRTM2 FBXL3 APH1B AMD1 MARCHF6 ARHGAP12 JMY
ZNF253 CCNT2 TBC1D9 ALG13 ZNF10 FBXL4 ZFX NKTR PHC3 RGPD6 KMT2C ZNF235 LONP2 ELF2 ICA1 ZNF33A ZNF260 SECISBP2 LPP SERINC5 PIGFP2 ARL5A GPR22 GK5 ZNF587B
ABCA5 RALGAPA1 RP11-393I2.2 VPS13C GFPT1 CAB39L CHD6 ARMCX5 SLC35F5 RBAK RBM47 VPS54 AC092881.1 RNF138 AUH ZNF808 RAB8B SNAPC3 SHPRH FNTA NAALADL2 JAK2 ZMYM2 XBP1 MTND4P32
ZNF418 TBCEL SRSF6 LIFR MOB1B FAM13B ARFGEF3 ZNF140 SYNRG TRAPPC11 SLX4IP TRIP11 COG3 MON2 ARMCX3 ZNF552 BMPR2 DDX3Y STX17 SPIN3 MIOS INVS XPA NFAT5 MFSD6
ZNF148 ZNF24 ARB2A ZNF75D ARRDC3 ZMAT1 ZNF704 PCM1 XRN1 TTC14 UTRN ACADSB ARHGAP6 RAPGEF6 PDE7A CLCN3 SLC4A4 ATP8A1 BICRAL PIKFYVE PBOV1 TLK1 ZNF586 ZNF484 NUFIP2
ZNF841 SLC25A27 DCAF16 PYGO1 DMTF1 XIAP KRABD5 PHF3 GOLGA4 USF3 USP45 TCAF1 MLH3 LUC7L2 ZNF229 RP11-225N10.3 ZNF224 AC074141.3 MSI2 HELZ DYNC1LI2 BIRC6 COQ7 HNRNPH1 KLF9
ZNF529 TMEM168 RB1CC1 FNIP1 AASS UTY STEAP4 CDK19 NBR1 IL6ST NFIB TMEM87B ZNF493 GARNL3 ARHGEF38 TTC19 MFSD1P1 PPP1CB MED23 PGM3 ABCC4 SNX25 TP53INP1 NAIP N4BP2
NIPAL2 ZNF112 GOLM1 RAB30 ZNF577 ZNF197 LRRN3 HOOK3 HDHD2 INTS6 TRIM4 ZNF761 PTPN13 KANSL1L MAGI1 SLC12A2 RP11-474L11.5 ZNF354C ZNF621 AP000769.1 HECTD2 ATOSA NEBL PCF11 ZNF233
